Compound: PDMP
Species: Homo sapiens
Database: Probes & Drugs

Targets (5):
- RORC (RAR related orphan receptor C): biochemical pActivity 4.45
- UGCG (UDP-glucose ceramide glucosyltransferase): biochemical pActivity 4.64
- KMT2A (lysine methyltransferase 2A): biochemical pActivity 4.4
- MEN1 (menin 1): biochemical pActivity 4.4
- MAPT (microtubule associated protein tau): biochemical pActivity 6.12
